polyprenyl diphosphate synthase complex
Arabidopsis thaliana, Gene Ontology annotations

A complex that possesses polyprenyl diphosphate synthase activity involved in the synthesis of the isoprenoid chain of ubiquinone whose length varies between organisms.

Identifier: GO:0032476
Parent terms: is a transferase complex
Child terms with annotated genes: dehydrodolichyl diphosphate synthase complex (1)
Aspect: cellular component
Evidence codes: IBA biological aspect of ancestor

Genes annotated directly (1):
- GPS1 (geranyl diphosphate synthase 1): part of, IBA

Further genes annotated to more specific terms (1):
LEW1
